# ectopterygoid

Organism: Danio rerio
Source: ZFIN single-gene phenotypes, by affected structure or process
Aspect: zebrafish anatomy

The ectopterygoid is dermal bone located at the anterior part of the palatoquadrate.  It is first visible as a very thin ossification along the anteroventral border of the palatoquadrate cartilage (6.4 mm). In adults it is a long sliver of bone that is narrow anteriorly where it meets the entopterygoid in a synostosis. It is slightly wider at its posterior synostosis with the quadrate.

Genes whose perturbation gives this phenotype (3):
- trpm7 (transient receptor potential cation channel, subfamily M, member 7): (composition) trpm7<j124e1/j124e1> ZDB-PUB-050413-15
- ccn2a (cellular communication network factor 2a): (morphology) AB + MO4-ccn2a ZDB-PUB-241018-11
- itpr1b (inositol 1,4,5-trisphosphate receptor, type 1b): (bone mineralization decreased process quality) WT + MO4-itpr1b ZDB-PUB-210323-7; (bone mineralization decreased process quality) WT + MO3-itpr1b ZDB-PUB-210323-7

Identifier: ZFA:0000656
Synonyms: ectopterygoids
Parent terms: is a dermal bone; part of dermatocranium; part of palatoquadrate arch
